MP_SHORTENED_RR_INTERVAL
Mus musculus, MSigDB 2026.2.Mm, Mammalian Phenotype Ontology

reduction in the length of the interval between an R wave and the next R wave; the RR interval is the inverse of the heart rate

Exact source: MP:0010507

Members (18):
- Gnb2 (guanine nucleotide binding protein (G protein), beta 2)
- Fsd2 (fibronectin type III and SPRY domain containing 2)
- Prkab1 (protein kinase, AMP-activated, beta 1 non-catalytic subunit)
- Cmya5 (cardiomyopathy associated 5)
- Slc22a15 (solute carrier family 22 (organic anion/cation transporter), member 15)
- Mtg1 (mitochondrial ribosome-associated GTPase 1)
- Ubr7 (ubiquitin protein ligase E3 component n-recognin 7 (putative))
- Lilrb4b (leukocyte immunoglobulin-like receptor, subfamily B, member 4B)
- Wdr6 (WD repeat domain 6)
- Fhod1 (formin homology 2 domain containing 1)
- Arsj (arylsulfatase J)
- Kin (Kin17 DNA and RNA binding protein)
- Fam161a (family with sequence similarity 161, member A)
- Prkag2 (protein kinase, AMP-activated, gamma 2 non-catalytic subunit)
- Ctif (CBP80/20-dependent translation initiation factor)
- Rrad (Ras-related associated with diabetes)
- Pdcd7 (programmed cell death 7)
- Wdfy1 (WD repeat and FYVE domain containing 1)
